# LRRTM4

Organism: Homo sapiens
Source: miEAA, NPInter mature

microRNAs (13):
hsa-miR-323a-3p, hsa-miR-557, hsa-miR-494-3p, hsa-miR-23a-3p, hsa-miR-651-5p, hsa-miR-1202, hsa-miR-507, hsa-miR-450b-3p, hsa-miR-4266, hsa-miR-23b-3p, hsa-miR-3142, hsa-miR-3183, hsa-miR-3173-3p
